Organism: Homo sapiens
Source: Rat Genome Database disease ontology annotations
Evidence codes: IAGP association of genotype and phenotype

Genes annotated directly (1):
- FASTKD2 (FASTK mitochondrial RNA regulator 2): IAGP from ClinVar; IAGP from OMIM; IAGP from ClinVar PMID:18771761; 2 more

Disease: combined oxidative phosphorylation deficiency 44
A combined oxidative phosphorylation deficiency that has material basis in homozygous or compound heterozygous mutation in the FASTKD2 gene on chromosome 2q33.
Identifier: DOID:0070424
Synonyms: COXPD44; FASTKD2-related condition
Parent terms: is a autosomal recessive disease; is a combined oxidative phosphorylation deficiency
